thiamine pyrophosphate transmembrane transport
Schizosaccharomyces pombe, Gene Ontology annotations

The process in which thiamine pyrophosphate is transported across a membrane.

Identifier: GO:0030974
Synonyms: thiamin diphosphate transport; thiamin pyrophosphate transport; thiamine diphosphate transport; TPP transport
Parent terms: is a quaternary ammonium group transport; is a organophosphate ester transport; is a thiamine transmembrane transport
Child terms with annotated genes: mitochondrial thiamine pyrophosphate transmembrane transport (1)
Aspect: biological process
Evidence codes: IBA biological aspect of ancestor

Genes annotated directly (1):
- SPOM_SPBC1604.04 (thiamine pyrophosphate transporter): involved in, IBA
